Relations of Homo sapiens HIF1AN in MSigDB transcription factor motif sets, through Pathway Commons

HIF1AN has its expression controlled by ELK1.